# marginal zone lymphoma

Organism: Mus musculus
Source: Rat Genome Database disease ontology annotations
Evidence codes: IEP expression pattern; ISO sequence orthology

A B-cell lymphoma arising from the marginal zone of lymphoid tissues that is characterized by the presence of small to medium sized atypical lymphocytes.

Genes annotated directly (5):
- H2-Ab1 (histocompatibility 2, class II antigen A, beta 1): ISO PMID:16234023
- Bcl10 (B cell leukemia/lymphoma 10): ISO from CTD
- Gfi1 (growth factor independent 1 transcription repressor): disease progression, IEP PMID:15231650
- H2-Aa (histocompatibility 2, class II antigen A, alpha): ISO PMID:16234023
- Trp53 (transformation related protein 53): ISO from GAD PMID:15118671

Further genes annotated to more specific terms (3):
- Birc3 (baculoviral IAP repeat-containing 3)
- Cd79b (CD79B antigen)
- Cxcr4 (C-X-C motif chemokine receptor 4)

Identifier: DOID:0050748
Synonyms: marginal zone B-cell lymphoma
Parent terms: is a B-cell lymphoma
Child terms with annotated genes: splenic marginal zone lymphoma (1); extranodal marginal zone lymphoma of mucosa-associated lymphoid tissue (4)
